# RAP2B

Organism: Homo sapiens
Source: miEAA, miRTarBase mature

microRNAs (98):
- hsa-miR-548f-3p
- hsa-miR-1292-3p
- hsa-miR-609
- hsa-miR-6849-3p
- hsa-miR-4722-5p
- hsa-miR-6779-5p
- hsa-miR-324-5p
- hsa-miR-548ac
- hsa-miR-2467-3p
- hsa-miR-6785-5p
- hsa-miR-3121-3p
- hsa-miR-6840-3p
- hsa-miR-4768-5p
- hsa-miR-4257
- hsa-miR-6499-3p
- hsa-miR-6780a-5p
- hsa-miR-548az-3p
- hsa-miR-302f
- hsa-miR-6799-5p
- hsa-miR-4728-5p
- hsa-miR-548aa
- hsa-miR-548d-3p
- hsa-miR-4768-3p
- hsa-miR-1470
- hsa-miR-4649-3p
- hsa-miR-8067
- hsa-miR-603
- hsa-miR-6774-5p
- hsa-miR-4667-3p
- hsa-miR-3941
- hsa-miR-6776-5p
- hsa-miR-4435
- hsa-miR-7113-3p
- hsa-miR-548e-3p
- hsa-miR-3689c
- hsa-miR-6873-3p
- hsa-miR-149-3p
- hsa-miR-30c-2-3p
- hsa-miR-942-5p
- hsa-miR-6788-5p
- hsa-miR-3190-5p
- hsa-miR-455-3p
- hsa-miR-6787-3p
- hsa-miR-6516-5p
- hsa-miR-22-3p
- hsa-miR-665
- hsa-miR-4469
- hsa-miR-4485-3p
- hsa-miR-548a-3p
- hsa-miR-548bb-3p
- hsa-miR-490-3p
- hsa-miR-548h-3p
- hsa-miR-24-3p
- hsa-miR-548ar-3p
- hsa-miR-1910-3p
- hsa-miR-548t-3p
- hsa-miR-6772-5p
- hsa-miR-708-3p
- hsa-miR-548z
- hsa-miR-329-3p
- hsa-miR-4287
- hsa-miR-3689a-3p
- hsa-miR-337-5p
- hsa-miR-4685-3p
- hsa-miR-335-3p
- hsa-miR-3692-3p
- hsa-miR-378a-5p
- hsa-miR-4789-3p
- hsa-miR-6845-3p
- hsa-miR-7106-5p
- hsa-miR-4455
- hsa-miR-18b-3p
- hsa-miR-6867-3p
- hsa-miR-6833-3p
- hsa-miR-635
- hsa-miR-6508-5p
- hsa-miR-377-5p
- hsa-miR-205-5p
- hsa-miR-1273h-5p
- hsa-miR-30b-3p
- hsa-miR-6748-5p
- hsa-miR-887-5p
- hsa-miR-6511a-5p
- hsa-miR-30c-1-3p
- hsa-miR-4733-5p
- hsa-miR-3689b-3p
- hsa-miR-4537
- hsa-miR-7851-3p
- hsa-miR-548ap-3p
- hsa-miR-362-3p
- hsa-miR-4668-5p
- hsa-miR-219b-3p
- hsa-miR-143-5p
- hsa-miR-5693
- hsa-miR-6883-5p
- hsa-miR-6086
- hsa-miR-4284
- hsa-miR-203a-3p
